# PMC6901085 F1

Organism: Homo sapiens
Source: Enrichr library PFOCR Pathways 2023
Set type: genes read from a pathway figure of a published paper
Resource: https://pfocr.wikipathways.org/

Genes (20):
- BAD (BCL2 associated agonist of cell death)
- BAX (BCL2 associated X, apoptosis regulator)
- EIF4E (eukaryotic translation initiation factor 4E)
- FOXO1 (forkhead box O1)
- GAB2 (GRB2 associated binding protein 2)
- GRB2 (growth factor receptor bound protein 2)
- IRS1 (insulin receptor substrate 1)
- MDM2 (MDM2 proto-oncogene)
- MLST8 (MTOR associated protein MLST8)
- MTOR (mechanistic target of rapamycin kinase)
- PDCD4 (programmed cell death 4)
- PDK1 (pyruvate dehydrogenase kinase 1)
- PLP2 (proteolipid protein 2)
- PRR5 (proline rich 5)
- PTEN (phosphatase and tensin homolog)
- RHEB (Ras homolog, mTORC1 binding)
- RICTOR (RPTOR independent companion of MTOR complex 2)
- THEM4 (thioesterase superfamily member 4)
- TSC1 (TSC complex subunit 1)
- TSC2 (TSC complex subunit 2)

Study: PMC6901085
